Organism: Homo sapiens
Source: miEAA, miRTarBase mature

microRNAs (26):
hsa-miR-1295b-3p, hsa-miR-15a-3p, hsa-miR-182-5p, hsa-miR-3065-5p, hsa-miR-3613-3p, hsa-miR-4470, hsa-miR-4717-5p, hsa-miR-548aa, hsa-miR-548ae-3p, hsa-miR-548ah-3p, hsa-miR-548aj-3p, hsa-miR-548am-3p, hsa-miR-548ap-3p, hsa-miR-548aq-3p, hsa-miR-548as-3p, hsa-miR-548at-3p, hsa-miR-548ay-3p, hsa-miR-548j-3p, hsa-miR-548t-3p, hsa-miR-548x-3p, hsa-miR-5704, hsa-miR-6072, hsa-miR-6795-3p, hsa-miR-6826-3p, hsa-miR-6887-3p,
hsa-miR-6891-3p

microRNA set: CTNNA3
